# signal sequence receptor activity

Organism: Bos taurus
Source: Gene Ontology annotations
Aspect: molecular function
Evidence codes: IBA biological aspect of ancestor

Binding to a signal sequence, a short stretch of amino acids found in a protein that acts as a signal for its proper localization in the cell.

Genes annotated directly (2):
- SEC61A1 (SEC61 translocon subunit alpha 1): enables, IBA
- SEC61A2 (SEC61 translocon subunit alpha 2): enables, IBA

Further genes annotated to more specific terms (10):
- KDELR1 (KDEL endoplasmic reticulum protein retention receptor 1)
- KDELR2 (KDEL endoplasmic reticulum protein retention receptor 2)
- KDELR3 (KDEL endoplasmic reticulum protein retention receptor 3)
- PEX19 (peroxisomal biogenesis factor 19)
- PEX5 (peroxisomal biogenesis factor 5)
- PEX5L (peroxisomal biogenesis factor 5 like)
- PEX7 (peroxisomal biogenesis factor 7)
- SRP14 (signal recognition particle 14)
- SRP54 (signal recognition particle 54)
- SRP68 (signal recognition particle 68)

Identifier: GO:0005048
Parent terms: is a molecular_function
Child terms with annotated genes: peroxisome signal sequence receptor activity (4); endoplasmic reticulum signal sequence receptor activity (3); ER lumen protein retrieval receptor activity (3)
